# MP_ASYMMETRIC_RIB_JOINTS

Organism: Mus musculus
Source: MSigDB 2026.2.Mm, Mammalian Phenotype Ontology

loss of bilateral symmetry in rib attachments to the vertebral column or to the sternum

Members (40):
- Arid5b (AT-rich interaction domain 5B)
- Ash1l (ASH1 like histone lysine methyltransferase)
- Bmp7 (bone morphogenetic protein 7)
- Chuk (conserved helix-loop-helix ubiquitous kinase)
- Csrnp1 (cysteine-serine-rich nuclear protein 1)
- Dlk1 (delta like non-canonical Notch ligand 1)
- Dppa4 (developmental pluripotency associated 4)
- Efnb1 (ephrin B1)
- En1 (engrailed 1)
- Fstl1 (follistatin-like 1)
- Gdf11 (growth differentiation factor 11)
- Gpc3 (glypican 3)
- Hoxa10 (homeobox A10)
- Hoxa4 (homeobox A4)
- Hoxa5 (homeobox A5)
- Hoxa6 (homeobox A6)
- Hoxb8 (homeobox B8)
- Hoxc9 (homeobox C9)
- Hoxd3 (homeobox D3)
- Hoxd8 (homeobox D8)
- Impa1 (inositol (myo)-1(or 4)-monophosphatase 1)
- Intu (inturned planar cell polarity protein)
- Map3k4 (mitogen-activated protein kinase kinase kinase 4)
- Mllt3 (myeloid/lymphoid or mixed-lineage leukemia; translocated to, 3)
- Phc2 (polyhomeotic 2)
- Psip1 (PC4 and SFRS1 interacting protein 1)
- Ptch1 (patched 1)
- Rpl38 (ribosomal protein L38)
- Rps7 (ribosomal protein S7)
- Schip1 (schwannomin interacting protein 1)
- Sema3a (sema domain, immunoglobulin domain (Ig), short basic domain, secreted, (semaphorin) 3A)
- Sgpl1 (sphingosine phosphate lyase 1)
- Smarcad1 (SNF2 related chromatin remodeling ATPase with DExD box 1)
- Sox11 (SRY (sex determining region Y)-box 11)
- Ssbp3 (single-stranded DNA binding protein 3)
- Tiparp (TCDD-inducible poly(ADP-ribose) polymerase)
- Traf4 (TNF receptor associated factor 4)
- Uncx (UNC homeobox)
- Zfand5 (zinc finger, AN1-type domain 5)
- Zfp950 (zinc finger protein 950)

Exact source: MP:0000155
